tube morphogenesis (GO:0035239)
Mus musculus, miEAA, GO Annotations indirect mature

microRNAs (8):
mmu-miR-34b-5p, mmu-miR-1a-3p, mmu-miR-340-5p, mmu-miR-181a-5p, mmu-miR-124-3p, mmu-miR-297a-5p, mmu-miR-1264-3p, mmu-miR-3065-5p
